Organism: Homo sapiens
Source: Gene Ontology annotations
Aspect: molecular function
Evidence codes: IBA biological aspect of ancestor; IDA direct assay; IEA electronic annotation; TAS traceable author statement

Genes annotated directly (11):
- NF1 (neurofibromin 1): enables, IDA PMID:17187824
- TREM2 (triggering receptor expressed on myeloid cells 2): enables, IDA (part of apoptotic cell clearance) PMID:31101881
- GABARAP (GABA type A receptor-associated protein): enables, IDA (occurs in autophagosome membrane) PMID:15169837; IBA
- ESYT2 (extended synaptotagmin 2): enables, IDA PMID:24847877; IBA
- PLTP (phospholipid transfer protein): enables, IDA PMID:9132017
- CD300A (CD300a molecule): enables, IDA PMID:22302738
- MAP1LC3C (microtubule associated protein 1 light chain 3 gamma): enables, IDA PMID:12740394; IBA
- GABARAPL2 (GABA type A receptor associated protein like 2): enables, IDA (occurs in autophagosome membrane) PMID:15169837; IBA
- MAP1LC3B (microtubule associated protein 1 light chain 3 beta): enables, IDA PMID:15355958; IDA (part of autophagosome assembly) PMID:37943659; IBA
- ANXA11 (annexin A11): enables, IEA
- PEBP1: enables, TAS PMID:7637590

Genes annotated directly: enables, IBA (6):
- ESYT1 (extended synaptotagmin 1)
- ESYT3 (extended synaptotagmin 3)
- GABARAPL1 (GABA type A receptor associated protein like 1)
- GABARAPL3 (GABA type A receptor associated protein like 3 (pseudogene))
- MAP1LC3A (microtubule associated protein 1 light chain 3 alpha)
- MAP1LC3B2 (microtubule associated protein 1 light chain 3 beta 2)

GO term: phosphatidylethanolamine binding
Binding to a phosphatidylethanolamine, a class of glycerophospholipids in which a phosphatidyl group is esterified to the hydroxyl group of ethanolamine.
Identifier: GO:0008429
Parent terms: is a phospholipid binding
